Organism: Danio rerio
Source: FishEnrichr library GO Biological Process 2018
Set type: genes annotated to a Gene Ontology biological process

Genes (19):
acvrl1, amot, cald1b, ccbe1, cxcl12b, cxcr4a, dll4, efnb2a, flt4, fn1a, hspg2, itga5, plekhg5a, plekhg5b, sema3d, sirt1, sox32, thsd7aa, vegfc

Gene set: blood vessel endothelial cell migration (GO:0043534)
